Organism: Escherichia coli K-12
Source: Gene Ontology annotations
Aspect: molecular function
Evidence codes: IDA direct assay

Genes annotated directly (1):
- btsS (high-affinity pyruvate receptor): enables, IDA PMID:28469239

Further genes annotated to more specific terms (16):
- yfeW (penicillin binding protein 4B)
- ftsI (peptidoglycan DD-transpeptidase FtsI)
- dacA (D-alanyl-D-alanine carboxypeptidase DacA)
- dacC (D-alanyl-D-alanine carboxypeptidase DacC)
- dacD (D-alanyl-D-alanine carboxypeptidase DacD)
- aceF (pyruvate dehydrogenase E2 subunit)
- birA (DNA-binding transcriptional repressor/biotin-)
- fadD (long-chain-fatty-acid--CoA ligase)
- sucB (2-oxoglutarate dehydrogenase E2 subunit)
- PBP1Balpha
- dacB (peptidoglycan DD-endopeptidase DacB)
- hmp (nitric oxide dioxygenase)
- ampH (peptidoglycan DD-carboxypeptidase/peptidoglycan DD-endopeptidase)
- mrdA (peptidoglycan DD-transpeptidase MrdA)
- mrcA (peptidoglycan glycosyltransferase/peptidoglycan DD-transpeptidase MrcA)
- pbpC (peptidoglycan glycosyltransferase PbpC)

GO term: monocarboxylic acid binding
Binding to a monocarboxylic acid, any organic acid containing one carboxyl (COOH) group or anion (COO-).
Identifier: GO:0033293
Parent terms: is a carboxylic acid binding
Child terms with annotated genes: fatty acid binding (4); penicillin binding (11); biotin binding (1)
